Organism: Mus musculus
Source: miEAA, GO Annotations indirect mature

microRNAs (34):
- mmu-miR-1192
- mmu-miR-1199-5p
- mmu-miR-1839-5p
- mmu-miR-1896
- mmu-miR-1928
- mmu-miR-2136
- mmu-miR-22-3p
- mmu-miR-221-3p
- mmu-miR-222-3p
- mmu-miR-290a-5p
- mmu-miR-292a-5p
- mmu-miR-298-5p
- mmu-miR-3065-5p
- mmu-miR-323-3p
- mmu-miR-329-3p
- mmu-miR-335-3p
- mmu-miR-339-5p
- mmu-miR-34a-5p
- mmu-miR-362-3p
- mmu-miR-425-5p
- mmu-miR-451a
- mmu-miR-466f-3p
- mmu-miR-466i-3p
- mmu-miR-466m-3p
- mmu-miR-466o-3p
- mmu-miR-467f
- mmu-miR-495-3p
- mmu-miR-5123
- mmu-miR-5135
- mmu-miR-665-3p
- mmu-miR-709
- mmu-miR-759
- mmu-miR-770-3p
- mmu-miR-9-5p

microRNA set: dendritic cell differentiation (GO:0097028)
